hsa-miR-568
Homo sapiens, Harmonizome dataset TargetScan Predicted Nonconserved microRNA Targets

microRNA 568. microRNAs (miRNAs) are short (20-24 nt) non-coding RNAs that are involved in post-transcriptional regulation of gene expression in multicellular organisms by affecting both the stability and translation of mRNAs. miRNAs are transcribed by RNA polymerase II as part of capped and polyadenylated primary transcripts (pri-miRNAs) that can be either protein-coding or non-coding. The primary transcript is cleaved by the Drosha ribonuclease III enzyme to produce an approximately 70-nt stem-loop precursor miRNA (pre-miRNA), which is further cleaved by the cytoplasmic Dicer ribonuclease to generate the mature miRNA and antisense miRNA star (miRNA*) products. The mature miRNA is incorporated into a RNA-induced silencing complex (RISC), which recognizes target mRNAs through imperfect base pairing with the miRNA and most commonly results in translational inhibition or destabilization of the target mRNA. The RefSeq represents the predicted microRNA stem-loop. [provided by RefSeq, Sep 2009] (NCBI Entrez Gene Database, 693153)

Link: http://www.targetscan.org/cgi-bin/targetscan/vert_70/targetscan.cgi?mirg=hsa-miR-568
Set type: microRNA
Association: target gene-microRNA associations predicted using nonconserved miRNA seed sequences
Measurement: association by computational motif search

Genes (378):
C7, SMU1, SEL1L3, ESCO2, MED14, GNL2, MMP8, SREK1IP1, XKR3, ZC3H12B, RBIS, INSC, FCF1, VIRMA, VBP1, PRR16, LYSET, PRAC1, VPS13B, FKBP14, EML5, KLHDC1, UVRAG, EREG, OPA3,
TRPM1, ZNF254, CD46, RNF213, SCN9A, PRXL2C, WRAP73, TAF1L, NPHP1, SMPDL3A, TRIP10, SLCO4C1, F5, CD8B, CCL1, LYPD6B, LRRC17, SIKE1, THAP9, EYS, HGF, SNF8, CEP44, MAP4K5, USP44,
SLC16A10, METTL25, STK10, POLR1F, PRDM1, PABPC4L, ADAMTS1, TLL1, PTER, PCBD2, PALB2, HYCC1, BAMBI, VCPKMT, DTWD2, EIF5B, HEXA, HYAL4, POLD3, PECR, RNF180, DOCK2, C10orf88, ANTXR1, PCDHGA7,
TGS1, C2CD4A, PTRH1, SOS1, FRG2, GCSAML, SLC35A3, DCAF17, MRPL19, INTS13, ALDH1L2, TSPAN6, FANCL, SHOX, SLC38A3, EED, GAB1, TCP11L1, L3HYPDH, XPO1, ZNF569, MDFIC, POSTN, ABITRAM, LINC02909,
CLEC4D, RB1, HBS1L, GLRA3, MAMLD1, SLC7A11, CARTPT, ULBP1, APOOL, SLC17A2, AFTPH, GABRA6, PIN4, LRIG1, ADAMTS3, NUP133, ERAP1, ADK, RFPL2, MAP2K6, PLD5, DIO2, CNOT4, F2RL1, SLC11A2,
CCR3, FAM162B, RGS21, EBPL, MAP4, PIGX, ATP5PD, GULP1, YIPF4, ZNF684, TMEM255A, DISC1, ABI1, TRAK2, FZD6, LPCAT2, PLCH2, KLRC4, KERA, LRP11, CLDN8, CFAP69, SGCD, CHP2, PPP1CC,
ASB8, NGF, ACP6, TERB2, PGS1, DUOX2, PHACTR3, DHX36, MTREX, CFAP91, RIC1, OOSP2, IL20, NAIF1, ACTL6A, CEP83, SAXO6, TRMT61B, MBL2, SLC7A13, ZNF493, MOCS2, GABPA, EAF2, KCTD18,
GCFC2, STOX1, IKBIP, PSMD5, LOX, ASPA, ANKRD34B, HECTD2, ABCC4, HNRNPDL, ENPEP, TBC1D9, SEMA4B, FAM124A, PLN, MAGEB6, NIN, STIL, RELL1, ETFBKMT, CLDND1, ZXDC, DENND1B, CEP55, DNAJC19,
WAS, ACTR6, DNAI4, SLC6A15, REV3L, CDIN1, ACKR4, SLC2A10, NRG1, IFNL1, CHL1, MRPS7, CLIC2, GIGYF2, DSG3, CCDC144A, CDCA7L, MYBL1, BNIP2, ZNF468, PLXDC2, GCLC, FGL2, KLHL20, CTCFL,
MAK, CLIP4, FBXO8, KIF2C, SMURF2, USP18, FGFR2, PDE4DIP, SERF2, GRM8, STUM, SHOX2, OR11A1, ADCY7, FBXL14, ARHGAP29, PGBD3, UBA52, ASAH1, TBX22, PLCL1, FBXO33, RNLS, TOR1AIP1, SLAMF1,
SPO11, CDH13, PNPT1, RFTN2, MID2, GPRIN3, CYSTM1, BMP3, KALRN, ANXA4, FAS, GNG10, PDGFRL, HELQ, NPY1R, PRKAB2, TRIM55, AKAP5, SLC25A43, MSX2, IQCE, ZNF568, PLEKHA1, TMEM41B, RFPL1,
ZNF12, UHMK1, TXNDC9, MED23, DNAJC25-GNG10, FAM241A, KMT2E, SPOCK3, LRIG3, AKR7L, PGBD1, BTNL3, KLRF1, SLC71A1, PDHA1, BUB1B, BPNT1, HOXA9, ZSWIM2, PDP2, RHOT1, LAMA1, ZNF841, MDGA2, TMEM117,
RPS20, RFC1, KCNMB2, CHM, SPMIP4, CXCL6, ABCA9, EXOC6, TAF2, ZWINT, SLC35G1, PPP1R15B, AASDH, FRMD6, ANGPT2, NF1, TRIM23, SLC26A3, WTAP, BIN2, CAV2, ZBTB41, TNFAIP8, GPSM2, ZNF850,
MIGA1, NDUFAF3, CCPG1, ETAA1, CCER1, ZNF616, GRID1, ZNF714, TNIP3, DPH6, SCP2, MICU3, ACAD11, AJUBA, UBR5, PYCARD, ZNF431, PPTC7, ITGA2, FAM124B, YAF2, TPST1, GABRB3, MRS2, ANAPC13,
SDCCAG8, LILRB3, LCLAT1, SLC38A1, KIF20B, ARPC3, PNN, RFX3, GHSR, DZIP1L, CLMP, SUPT20H, MBD2, ARHGAP12, SNRPB2, RESF1, TOP2A, KLHL2, RNF13, NAPG, MCTP1, MED4, MLH1, PTPRG, SCN8A,
STEAP2, ACP3, COLEC12
